Gene list: Metabolic reprogramming in colon cancer
Species: Homo sapiens
Database: Harmonizome dataset WikiPathways Pathways 2024
Link: https://www.wikipathways.org/pathways/WP4290.html
Set type: pathway
Association: protein-pathway associations from curated pathways
Measurement: association by literature curation

Genes (42):
ACLY, ACO2, ALDOB, DLST, ENO1, FASN, FH, G6PD, GAPDH, GART, GLS, GLUD1, GOT2, GPI, HK3, IDH2, IDH3A, LDHA, MDH2, PAICS, PDHA1, PDHB, PFKL, PGAM1, PGD,
PGK1, PKM, PPAT, PSAT1, PSPH, PYCR1, PYCR2, RPIA, SDHB, SHMT2, SLC16A3, SLC1A5, SLC2A1, SUCLG2, TALDO1, TIGAR, TKT
